Organism: Homo sapiens
Source: Human Phenotype Ontology gene annotations

Genes with this phenotype in their diseases (7):
- FGFR2 (fibroblast growth factor receptor 2): Saethre-Chotzen syndrome (OMIM:101400)
- IL11RA (interleukin 11 receptor subunit alpha): craniosynostosis and dental anomalies (OMIM:614188, 1/4)
- MEGF8 (multiple EGF like domains 8): MEGF8-related Carpenter syndrome (OMIM:614976, occasional); Carpenter syndrome (ORPHA:65759, very frequent)
- RAB23 (RAB23, member RAS oncogene family): Carpenter syndrome (ORPHA:65759, very frequent)
- RECQL4 (RecQ like helicase 4): Baller-Gerold syndrome (OMIM:218600, 1/6)
- SOX6 (SRY-box transcription factor 6): Tolchin-Le Caignec syndrome (OMIM:618971, 1/19)
- TWIST1 (twist family bHLH transcription factor 1): TWIST1-related craniosynostosis (OMIM:123100); Saethre-Chotzen syndrome (OMIM:101400)

Phenotype: Oxycephaly
Oxycephaly (from Greek oxus, sharp, and kephalos, head) refers to a conical or pointed shape of the skull.
Identifier: HP:0000263
Parent terms: is a Turricephaly
